Chk2 inhibitor II
Homo sapiens, Probes & Drugs

Targets (5):
- CHEK2 (checkpoint kinase 2): inhibitor; biochemical pActivity 7.43
- KMT2A (lysine methyltransferase 2A): biochemical pActivity 5.1
- MEN1 (menin 1): biochemical pActivity 5.1
- RORC (RAR related orphan receptor C): biochemical pActivity 4.9
- THRB (thyroid hormone receptor beta): biochemical pActivity 4.5
